squalene synthase [NAD(P)H] activity
Xenopus laevis, Gene Ontology annotations

Catalysis of the reaction: 2 (2E,6E)-farnesyl diphosphate + H+ + NAD(P)H = 2 diphosphate + NAD(P)+ + squalene.

Identifier: GO:0051996
Synonyms: presqualene synthase activity; presqualene-diphosphate synthase activity; squalene synthase activity
Parent terms: is a prenyltransferase activity
Aspect: molecular function
Evidence codes: IEA electronic annotation

Genes annotated directly (2):
- fdft1.L (farnesyl-diphosphate farnesyltransferase 1 L homeolog): enables, IEA
- fdft1.S (farnesyl-diphosphate farnesyltransferase 1 S homeolog): enables, IEA
